glutamate receptor signaling pathway
Xenopus tropicalis, Gene Ontology annotations

The series of molecular signals initiated by the binding of glutamate to its receptor on the surface of a target cell, and ending with the regulation of a downstream cellular process, e.g. transcription.

Identifier: GO:0007215
Synonyms: glutamate signaling pathway; glutamate signalling pathway
Parent terms: is a cell surface receptor signaling pathway
Child terms with annotated genes: G protein-coupled glutamate receptor signaling pathway (11); ionotropic glutamate receptor signaling pathway (3)
Aspect: biological process
Evidence codes: IBA biological aspect of ancestor; ISS sequence or structural similarity

Genes annotated directly (2):
- fmr1 (fragile X messenger ribonucleoprotein 1): acts upstream of or within, ISS
- gnaq (guanine nucleotide binding protein (G protein), q polypeptide): involved in, IBA

Further genes annotated to more specific terms (14):
grm5, grin3b, homer2, dedd2, grm2, homer3, grm4, grin1, grm8, grm7, homer1, grm3, grm8l, grm1
